Organism: Danio rerio
Source: FishEnrichr library Phenotype GeneRIF
Set type: genes linked to the term through PubMed papers that mention both

Genes (10):
cnr1, cnr2, dre-mir-9-1, grna, id2a, mir145, psmd10, tbx2b, tomm22, vegfaa

Set: hepatocyte proliferation
